Human immunodeficiency virus 1 infection (part 2 of 2)
Homo sapiens, miEAA, KEGG mature

microRNAs, continued:
hsa-miR-4729, hsa-miR-4731-3p, hsa-miR-4731-5p, hsa-miR-4732-5p, hsa-miR-4733-3p, hsa-miR-4733-5p, hsa-miR-4734, hsa-miR-4735-3p, hsa-miR-4735-5p, hsa-miR-4736, hsa-miR-4738-3p, hsa-miR-4738-5p, hsa-miR-4739, hsa-miR-4740-3p, hsa-miR-4740-5p, hsa-miR-4741, hsa-miR-4742-3p, hsa-miR-4743-5p, hsa-miR-4744, hsa-miR-4745-5p, hsa-miR-4747-3p, hsa-miR-4747-5p, hsa-miR-4749-3p, hsa-miR-4749-5p, hsa-miR-4750-3p,
hsa-miR-4751, hsa-miR-4753-3p, hsa-miR-4753-5p, hsa-miR-4755-3p, hsa-miR-4755-5p, hsa-miR-4756-3p, hsa-miR-4756-5p, hsa-miR-4757-3p, hsa-miR-4757-5p, hsa-miR-4758-3p, hsa-miR-4760-3p, hsa-miR-4761-3p, hsa-miR-4761-5p, hsa-miR-4762-3p, hsa-miR-4762-5p, hsa-miR-4763-3p, hsa-miR-4764-5p, hsa-miR-4766-5p, hsa-miR-4767, hsa-miR-4768-3p, hsa-miR-4768-5p, hsa-miR-4769-5p, hsa-miR-4770, hsa-miR-4771, hsa-miR-4772-3p,
hsa-miR-4772-5p, hsa-miR-4773, hsa-miR-4774-3p, hsa-miR-4774-5p, hsa-miR-4775, hsa-miR-4776-3p, hsa-miR-4776-5p, hsa-miR-4777-5p, hsa-miR-4778-3p, hsa-miR-4778-5p, hsa-miR-4779, hsa-miR-4781-3p, hsa-miR-4781-5p, hsa-miR-4783-5p, hsa-miR-4784, hsa-miR-4786-3p, hsa-miR-4786-5p, hsa-miR-4789-3p, hsa-miR-4789-5p, hsa-miR-4790-3p, hsa-miR-4793-3p, hsa-miR-4793-5p, hsa-miR-4795-3p, hsa-miR-4795-5p, hsa-miR-4796-3p,
hsa-miR-4797-5p, hsa-miR-4798-3p, hsa-miR-4799-3p, hsa-miR-4799-5p, hsa-miR-4801, hsa-miR-4802-3p, hsa-miR-4803, hsa-miR-4804-3p, hsa-miR-4804-5p, hsa-miR-483-3p, hsa-miR-483-5p, hsa-miR-484, hsa-miR-485-3p, hsa-miR-485-5p, hsa-miR-486-3p, hsa-miR-486-5p, hsa-miR-487a-3p, hsa-miR-487b-3p, hsa-miR-488-5p, hsa-miR-489-3p, hsa-miR-490-3p, hsa-miR-490-5p, hsa-miR-491-3p, hsa-miR-491-5p, hsa-miR-492,
hsa-miR-493-3p, hsa-miR-493-5p, hsa-miR-494-3p, hsa-miR-494-5p, hsa-miR-495-3p, hsa-miR-495-5p, hsa-miR-496, hsa-miR-497-3p, hsa-miR-497-5p, hsa-miR-498-5p, hsa-miR-4999-5p, hsa-miR-499a-3p, hsa-miR-499a-5p, hsa-miR-499b-3p, hsa-miR-5000-3p, hsa-miR-5000-5p, hsa-miR-5001-3p, hsa-miR-5001-5p, hsa-miR-5002-3p, hsa-miR-5002-5p, hsa-miR-5003-5p, hsa-miR-5006-3p, hsa-miR-5006-5p, hsa-miR-5007-3p, hsa-miR-5007-5p,
hsa-miR-5008-3p, hsa-miR-5008-5p, hsa-miR-500a-3p, hsa-miR-500a-5p, hsa-miR-500b-3p, hsa-miR-500b-5p, hsa-miR-501-3p, hsa-miR-501-5p, hsa-miR-5010-3p, hsa-miR-5010-5p, hsa-miR-5011-3p, hsa-miR-5011-5p, hsa-miR-502-3p, hsa-miR-502-5p, hsa-miR-503-3p, hsa-miR-503-5p, hsa-miR-504-3p, hsa-miR-504-5p, hsa-miR-5047, hsa-miR-505-3p, hsa-miR-506-3p, hsa-miR-507, hsa-miR-508-3p, hsa-miR-508-5p, hsa-miR-5088-3p,
hsa-miR-5089-3p, hsa-miR-5089-5p, hsa-miR-509-3-5p, hsa-miR-509-3p, hsa-miR-509-5p, hsa-miR-5093, hsa-miR-510-3p, hsa-miR-510-5p, hsa-miR-511-3p, hsa-miR-512-3p, hsa-miR-512-5p, hsa-miR-513a-3p, hsa-miR-513a-5p, hsa-miR-513b-3p, hsa-miR-513b-5p, hsa-miR-513c-3p, hsa-miR-513c-5p, hsa-miR-514a-3p, hsa-miR-514a-5p, hsa-miR-514b-3p, hsa-miR-514b-5p, hsa-miR-515-5p, hsa-miR-516a-3p, hsa-miR-516a-5p, hsa-miR-516b-3p,
hsa-miR-516b-5p, hsa-miR-517a-3p, hsa-miR-517c-3p, hsa-miR-5186, hsa-miR-5187-3p, hsa-miR-5187-5p, hsa-miR-5189-3p, hsa-miR-5189-5p, hsa-miR-518a-5p, hsa-miR-518c-5p, hsa-miR-518d-5p, hsa-miR-518e-5p, hsa-miR-518f-5p, hsa-miR-5190, hsa-miR-5192, hsa-miR-5193, hsa-miR-5194, hsa-miR-5195-5p, hsa-miR-5196-3p, hsa-miR-5196-5p, hsa-miR-5197-3p, hsa-miR-5197-5p, hsa-miR-519a-3p, hsa-miR-519a-5p, hsa-miR-519b-3p,
hsa-miR-519b-5p, hsa-miR-519c-3p, hsa-miR-519c-5p, hsa-miR-519d-3p, hsa-miR-519d-5p, hsa-miR-519e-5p, hsa-miR-520a-3p, hsa-miR-520a-5p, hsa-miR-520b-3p, hsa-miR-520c-3p, hsa-miR-520c-5p, hsa-miR-520d-3p, hsa-miR-520d-5p, hsa-miR-520e-3p, hsa-miR-520f-5p, hsa-miR-520g-3p, hsa-miR-520g-5p, hsa-miR-520h, hsa-miR-522-5p, hsa-miR-523-5p, hsa-miR-524-5p, hsa-miR-525-5p, hsa-miR-526a-5p, hsa-miR-526b-3p, hsa-miR-526b-5p,
hsa-miR-527, hsa-miR-532-3p, hsa-miR-532-5p, hsa-miR-539-3p, hsa-miR-539-5p, hsa-miR-541-3p, hsa-miR-541-5p, hsa-miR-542-3p, hsa-miR-542-5p, hsa-miR-543, hsa-miR-544b, hsa-miR-545-3p, hsa-miR-545-5p, hsa-miR-548a-3p, hsa-miR-548a-5p, hsa-miR-548aa, hsa-miR-548ab, hsa-miR-548ac, hsa-miR-548ad-5p, hsa-miR-548ae-3p, hsa-miR-548ae-5p, hsa-miR-548ag, hsa-miR-548ah-3p, hsa-miR-548ah-5p, hsa-miR-548ai,
hsa-miR-548aj-3p, hsa-miR-548aj-5p, hsa-miR-548ak, hsa-miR-548am-3p, hsa-miR-548am-5p, hsa-miR-548an, hsa-miR-548ao-3p, hsa-miR-548ao-5p, hsa-miR-548ap-3p, hsa-miR-548ap-5p, hsa-miR-548aq-3p, hsa-miR-548aq-5p, hsa-miR-548ar-3p, hsa-miR-548ar-5p, hsa-miR-548as-3p, hsa-miR-548as-5p, hsa-miR-548at-3p, hsa-miR-548au-3p, hsa-miR-548au-5p, hsa-miR-548av-5p, hsa-miR-548aw, hsa-miR-548ax, hsa-miR-548ay-3p, hsa-miR-548ay-5p, hsa-miR-548az-3p,
hsa-miR-548az-5p, hsa-miR-548b-3p, hsa-miR-548b-5p, hsa-miR-548ba, hsa-miR-548bb-3p, hsa-miR-548bb-5p, hsa-miR-548c-3p, hsa-miR-548c-5p, hsa-miR-548d-3p, hsa-miR-548d-5p, hsa-miR-548e-3p, hsa-miR-548e-5p, hsa-miR-548f-3p, hsa-miR-548f-5p, hsa-miR-548g-3p, hsa-miR-548g-5p, hsa-miR-548h-3p, hsa-miR-548h-5p, hsa-miR-548i, hsa-miR-548j-3p, hsa-miR-548j-5p, hsa-miR-548k, hsa-miR-548l, hsa-miR-548m, hsa-miR-548n,
hsa-miR-548o-3p, hsa-miR-548o-5p, hsa-miR-548s, hsa-miR-548t-3p, hsa-miR-548t-5p, hsa-miR-548u, hsa-miR-548v, hsa-miR-548w, hsa-miR-548x-3p, hsa-miR-548x-5p, hsa-miR-548y, hsa-miR-548z, hsa-miR-550a-3-5p, hsa-miR-550a-3p, hsa-miR-550a-5p, hsa-miR-550b-2-5p, hsa-miR-552-3p, hsa-miR-552-5p, hsa-miR-554, hsa-miR-556-3p, hsa-miR-557, hsa-miR-5571-3p, hsa-miR-5571-5p, hsa-miR-5572, hsa-miR-5579-3p,
hsa-miR-558, hsa-miR-5580-3p, hsa-miR-5581-3p, hsa-miR-5581-5p, hsa-miR-5582-3p, hsa-miR-5582-5p, hsa-miR-5583-3p, hsa-miR-5584-5p, hsa-miR-5585-3p, hsa-miR-5585-5p, hsa-miR-5586-3p, hsa-miR-5586-5p, hsa-miR-5587-3p, hsa-miR-5587-5p, hsa-miR-5588-3p, hsa-miR-5588-5p, hsa-miR-5589-3p, hsa-miR-5589-5p, hsa-miR-559, hsa-miR-5590-3p, hsa-miR-5590-5p, hsa-miR-5591-3p, hsa-miR-5591-5p, hsa-miR-561-3p, hsa-miR-562,
hsa-miR-564, hsa-miR-567, hsa-miR-568, hsa-miR-5680, hsa-miR-5681a, hsa-miR-5681b, hsa-miR-5682, hsa-miR-5683, hsa-miR-5684, hsa-miR-5685, hsa-miR-5688, hsa-miR-569, hsa-miR-5690, hsa-miR-5692a, hsa-miR-5692b, hsa-miR-5692c, hsa-miR-5693, hsa-miR-5694, hsa-miR-5696, hsa-miR-5698, hsa-miR-5699-3p, hsa-miR-5699-5p, hsa-miR-570-3p, hsa-miR-570-5p, hsa-miR-5700,
hsa-miR-5701, hsa-miR-5703, hsa-miR-5704, hsa-miR-5707, hsa-miR-572, hsa-miR-573, hsa-miR-574-3p, hsa-miR-574-5p, hsa-miR-575, hsa-miR-576-3p, hsa-miR-576-5p, hsa-miR-577, hsa-miR-578, hsa-miR-5787, hsa-miR-579-3p, hsa-miR-580-3p, hsa-miR-580-5p, hsa-miR-582-5p, hsa-miR-583, hsa-miR-584-5p, hsa-miR-585-3p, hsa-miR-585-5p, hsa-miR-586, hsa-miR-587, hsa-miR-588,
hsa-miR-589-3p, hsa-miR-590-3p, hsa-miR-590-5p, hsa-miR-591, hsa-miR-593-3p, hsa-miR-595, hsa-miR-596, hsa-miR-597-3p, hsa-miR-598-3p, hsa-miR-599, hsa-miR-603, hsa-miR-605-3p, hsa-miR-605-5p, hsa-miR-607, hsa-miR-6072, hsa-miR-6073, hsa-miR-6074, hsa-miR-6076, hsa-miR-6077, hsa-miR-6079, hsa-miR-608, hsa-miR-6080, hsa-miR-6081, hsa-miR-6083, hsa-miR-6084,
hsa-miR-6085, hsa-miR-6086, hsa-miR-6088, hsa-miR-6089, hsa-miR-6090, hsa-miR-612, hsa-miR-6124, hsa-miR-6125, hsa-miR-6126, hsa-miR-6127, hsa-miR-6128, hsa-miR-6129, hsa-miR-613, hsa-miR-6130, hsa-miR-6131, hsa-miR-6132, hsa-miR-6133, hsa-miR-6134, hsa-miR-615-3p, hsa-miR-616-5p, hsa-miR-6165, hsa-miR-619-3p, hsa-miR-619-5p, hsa-miR-620, hsa-miR-622,
hsa-miR-623, hsa-miR-624-3p, hsa-miR-624-5p, hsa-miR-625-3p, hsa-miR-625-5p, hsa-miR-626, hsa-miR-627-3p, hsa-miR-627-5p, hsa-miR-628-5p, hsa-miR-629-3p, hsa-miR-630, hsa-miR-633, hsa-miR-634, hsa-miR-635, hsa-miR-636, hsa-miR-637, hsa-miR-638, hsa-miR-640, hsa-miR-641, hsa-miR-642a-3p, hsa-miR-642a-5p, hsa-miR-642b-3p, hsa-miR-642b-5p, hsa-miR-643, hsa-miR-646,
hsa-miR-647, hsa-miR-648, hsa-miR-6499-3p, hsa-miR-6499-5p, hsa-miR-650, hsa-miR-6500-3p, hsa-miR-6501-3p, hsa-miR-6501-5p, hsa-miR-6502-3p, hsa-miR-6502-5p, hsa-miR-6503-3p, hsa-miR-6504-3p, hsa-miR-6505-5p, hsa-miR-6506-5p, hsa-miR-6507-5p, hsa-miR-6508-3p, hsa-miR-6508-5p, hsa-miR-6509-3p, hsa-miR-651-3p, hsa-miR-6510-5p, hsa-miR-6511a-3p, hsa-miR-6511a-5p, hsa-miR-6511b-3p, hsa-miR-6511b-5p, hsa-miR-6512-3p,
hsa-miR-6512-5p, hsa-miR-6513-3p, hsa-miR-6513-5p, hsa-miR-6514-3p, hsa-miR-6514-5p, hsa-miR-6516-3p, hsa-miR-6516-5p, hsa-miR-652-3p, hsa-miR-653-5p, hsa-miR-654-3p, hsa-miR-654-5p, hsa-miR-655-3p, hsa-miR-655-5p, hsa-miR-656-3p, hsa-miR-658, hsa-miR-660-3p, hsa-miR-661, hsa-miR-663a, hsa-miR-664a-3p, hsa-miR-664b-3p, hsa-miR-664b-5p, hsa-miR-665, hsa-miR-668-3p, hsa-miR-670-3p, hsa-miR-671-5p,
hsa-miR-6715b-3p, hsa-miR-6716-3p, hsa-miR-6716-5p, hsa-miR-6717-5p, hsa-miR-6720-5p, hsa-miR-6721-5p, hsa-miR-6722-3p, hsa-miR-6724-5p, hsa-miR-6726-3p, hsa-miR-6726-5p, hsa-miR-6727-3p, hsa-miR-6728-3p, hsa-miR-6728-5p, hsa-miR-6729-3p, hsa-miR-6729-5p, hsa-miR-6731-5p, hsa-miR-6732-3p, hsa-miR-6732-5p, hsa-miR-6733-3p, hsa-miR-6733-5p, hsa-miR-6734-3p, hsa-miR-6734-5p, hsa-miR-6735-3p, hsa-miR-6735-5p, hsa-miR-6736-3p,
hsa-miR-6736-5p, hsa-miR-6737-3p, hsa-miR-6737-5p, hsa-miR-6738-5p, hsa-miR-6739-5p, hsa-miR-6740-5p, hsa-miR-6741-3p, hsa-miR-6742-3p, hsa-miR-6742-5p, hsa-miR-6743-5p, hsa-miR-6744-3p, hsa-miR-6744-5p, hsa-miR-6745, hsa-miR-6746-5p, hsa-miR-6747-3p, hsa-miR-6747-5p, hsa-miR-6748-5p, hsa-miR-6749-3p, hsa-miR-6750-5p, hsa-miR-6752-3p, hsa-miR-6752-5p, hsa-miR-6753-5p, hsa-miR-6754-3p, hsa-miR-6754-5p, hsa-miR-6755-5p,
hsa-miR-6756-3p, hsa-miR-6756-5p, hsa-miR-6757-3p, hsa-miR-6757-5p, hsa-miR-6758-3p, hsa-miR-6758-5p, hsa-miR-6759-3p, hsa-miR-676-5p, hsa-miR-6760-3p, hsa-miR-6760-5p, hsa-miR-6761-5p, hsa-miR-6762-3p, hsa-miR-6762-5p, hsa-miR-6763-3p, hsa-miR-6763-5p, hsa-miR-6764-3p, hsa-miR-6764-5p, hsa-miR-6765-3p, hsa-miR-6765-5p, hsa-miR-6766-5p, hsa-miR-6768-3p, hsa-miR-6768-5p, hsa-miR-6769a-3p, hsa-miR-6769a-5p, hsa-miR-6769b-3p,
hsa-miR-6769b-5p, hsa-miR-6770-3p, hsa-miR-6770-5p, hsa-miR-6771-3p, hsa-miR-6771-5p, hsa-miR-6772-5p, hsa-miR-6773-3p, hsa-miR-6773-5p, hsa-miR-6774-5p, hsa-miR-6775-3p, hsa-miR-6777-3p, hsa-miR-6777-5p, hsa-miR-6778-3p, hsa-miR-6778-5p, hsa-miR-6779-3p, hsa-miR-6779-5p, hsa-miR-6780a-3p, hsa-miR-6780a-5p, hsa-miR-6780b-5p, hsa-miR-6781-3p, hsa-miR-6781-5p, hsa-miR-6782-3p, hsa-miR-6782-5p, hsa-miR-6783-3p, hsa-miR-6783-5p,
hsa-miR-6784-5p, hsa-miR-6785-5p, hsa-miR-6786-3p, hsa-miR-6786-5p, hsa-miR-6787-3p, hsa-miR-6787-5p, hsa-miR-6788-5p, hsa-miR-6789-3p, hsa-miR-6789-5p, hsa-miR-6790-3p, hsa-miR-6791-3p, hsa-miR-6791-5p, hsa-miR-6792-3p, hsa-miR-6792-5p, hsa-miR-6794-5p, hsa-miR-6795-5p, hsa-miR-6796-5p, hsa-miR-6797-3p, hsa-miR-6797-5p, hsa-miR-6798-5p, hsa-miR-6799-5p, hsa-miR-6800-3p, hsa-miR-6801-5p, hsa-miR-6802-5p, hsa-miR-6804-5p,
hsa-miR-6805-5p, hsa-miR-6807-3p, hsa-miR-6807-5p, hsa-miR-6808-3p, hsa-miR-6808-5p, hsa-miR-6809-3p, hsa-miR-6810-5p, hsa-miR-6811-3p, hsa-miR-6811-5p, hsa-miR-6812-3p, hsa-miR-6812-5p, hsa-miR-6813-5p, hsa-miR-6814-5p, hsa-miR-6815-5p, hsa-miR-6816-3p, hsa-miR-6816-5p, hsa-miR-6817-3p, hsa-miR-6818-3p, hsa-miR-6818-5p, hsa-miR-6819-3p, hsa-miR-6819-5p, hsa-miR-6820-3p, hsa-miR-6821-3p, hsa-miR-6821-5p, hsa-miR-6822-5p,
hsa-miR-6824-3p, hsa-miR-6825-5p, hsa-miR-6827-3p, hsa-miR-6827-5p, hsa-miR-6828-5p, hsa-miR-6829-3p, hsa-miR-6829-5p, hsa-miR-6830-5p, hsa-miR-6831-3p, hsa-miR-6831-5p, hsa-miR-6832-3p, hsa-miR-6832-5p, hsa-miR-6833-3p, hsa-miR-6833-5p, hsa-miR-6834-5p, hsa-miR-6836-3p, hsa-miR-6836-5p, hsa-miR-6837-5p, hsa-miR-6838-3p, hsa-miR-6838-5p, hsa-miR-6839-5p, hsa-miR-6840-3p, hsa-miR-6841-3p, hsa-miR-6841-5p, hsa-miR-6842-3p,
hsa-miR-6842-5p, hsa-miR-6843-3p, hsa-miR-6845-3p, hsa-miR-6845-5p, hsa-miR-6846-3p, hsa-miR-6846-5p, hsa-miR-6847-3p, hsa-miR-6847-5p, hsa-miR-6848-3p, hsa-miR-6848-5p, hsa-miR-6849-3p, hsa-miR-6851-3p, hsa-miR-6851-5p, hsa-miR-6852-3p, hsa-miR-6852-5p, hsa-miR-6853-5p, hsa-miR-6854-3p, hsa-miR-6854-5p, hsa-miR-6855-3p, hsa-miR-6855-5p, hsa-miR-6856-5p, hsa-miR-6857-3p, hsa-miR-6857-5p, hsa-miR-6858-3p, hsa-miR-6858-5p,
hsa-miR-6859-3p, hsa-miR-6859-5p, hsa-miR-6860, hsa-miR-6862-5p, hsa-miR-6864-3p, hsa-miR-6864-5p, hsa-miR-6865-5p, hsa-miR-6866-3p, hsa-miR-6866-5p, hsa-miR-6867-3p, hsa-miR-6867-5p, hsa-miR-6868-3p, hsa-miR-6868-5p, hsa-miR-6869-5p, hsa-miR-6870-3p, hsa-miR-6870-5p, hsa-miR-6871-3p, hsa-miR-6871-5p, hsa-miR-6872-3p, hsa-miR-6873-3p, hsa-miR-6873-5p, hsa-miR-6875-3p, hsa-miR-6875-5p, hsa-miR-6876-3p, hsa-miR-6876-5p,
hsa-miR-6877-3p, hsa-miR-6877-5p, hsa-miR-6878-3p, hsa-miR-6878-5p, hsa-miR-6879-3p, hsa-miR-6879-5p, hsa-miR-6880-5p, hsa-miR-6881-3p, hsa-miR-6882-5p, hsa-miR-6883-3p, hsa-miR-6883-5p, hsa-miR-6884-3p, hsa-miR-6884-5p, hsa-miR-6885-3p, hsa-miR-6886-3p, hsa-miR-6887-3p, hsa-miR-6887-5p, hsa-miR-6888-5p, hsa-miR-6889-3p, hsa-miR-6889-5p, hsa-miR-6890-3p, hsa-miR-6890-5p, hsa-miR-6891-3p, hsa-miR-6891-5p, hsa-miR-6892-3p,
hsa-miR-6892-5p, hsa-miR-6893-3p, hsa-miR-6893-5p, hsa-miR-6894-5p, hsa-miR-6895-3p, hsa-miR-7-1-3p, hsa-miR-7-2-3p, hsa-miR-7-5p, hsa-miR-708-3p, hsa-miR-708-5p, hsa-miR-7106-3p, hsa-miR-7106-5p, hsa-miR-7107-5p, hsa-miR-7109-3p, hsa-miR-7110-3p, hsa-miR-7110-5p, hsa-miR-7111-3p, hsa-miR-7111-5p, hsa-miR-7112-3p, hsa-miR-7112-5p, hsa-miR-7113-3p, hsa-miR-7114-3p, hsa-miR-7114-5p, hsa-miR-7150, hsa-miR-7151-3p,
hsa-miR-7151-5p, hsa-miR-7152-3p, hsa-miR-7152-5p, hsa-miR-7154-3p, hsa-miR-7154-5p, hsa-miR-7155-3p, hsa-miR-7155-5p, hsa-miR-7156-3p, hsa-miR-7156-5p, hsa-miR-7157-3p, hsa-miR-7157-5p, hsa-miR-7158-3p, hsa-miR-7158-5p, hsa-miR-7159-3p, hsa-miR-7160-3p, hsa-miR-7160-5p, hsa-miR-7161-5p, hsa-miR-7162-3p, hsa-miR-7162-5p, hsa-miR-744-3p, hsa-miR-744-5p, hsa-miR-7515, hsa-miR-758-3p, hsa-miR-758-5p, hsa-miR-761,
hsa-miR-762, hsa-miR-764, hsa-miR-765, hsa-miR-766-3p, hsa-miR-766-5p, hsa-miR-767-5p, hsa-miR-769-3p, hsa-miR-769-5p, hsa-miR-770-5p, hsa-miR-7703, hsa-miR-7843-3p, hsa-miR-7843-5p, hsa-miR-7845-5p, hsa-miR-7846-3p, hsa-miR-7847-3p, hsa-miR-7848-3p, hsa-miR-7849-3p, hsa-miR-7851-3p, hsa-miR-7854-3p, hsa-miR-7855-5p, hsa-miR-7856-5p, hsa-miR-7973, hsa-miR-7975, hsa-miR-7976, hsa-miR-7977,
hsa-miR-8053, hsa-miR-8054, hsa-miR-8055, hsa-miR-8056, hsa-miR-8057, hsa-miR-8059, hsa-miR-8060, hsa-miR-8063, hsa-miR-8065, hsa-miR-8067, hsa-miR-8068, hsa-miR-8070, hsa-miR-8071, hsa-miR-8072, hsa-miR-8073, hsa-miR-8074, hsa-miR-8077, hsa-miR-8080, hsa-miR-8081, hsa-miR-8082, hsa-miR-8083, hsa-miR-8084, hsa-miR-8085, hsa-miR-8087, hsa-miR-8089,
hsa-miR-8485, hsa-miR-873-3p, hsa-miR-873-5p, hsa-miR-874-5p, hsa-miR-875-3p, hsa-miR-875-5p, hsa-miR-876-3p, hsa-miR-876-5p, hsa-miR-877-3p, hsa-miR-877-5p, hsa-miR-885-3p, hsa-miR-885-5p, hsa-miR-887-3p, hsa-miR-887-5p, hsa-miR-888-5p, hsa-miR-889-3p, hsa-miR-889-5p, hsa-miR-890, hsa-miR-891a-3p, hsa-miR-891a-5p, hsa-miR-891b, hsa-miR-892a, hsa-miR-892b, hsa-miR-892c-5p, hsa-miR-9-3p,
hsa-miR-9-5p, hsa-miR-920, hsa-miR-921, hsa-miR-922, hsa-miR-924, hsa-miR-92a-1-5p, hsa-miR-92a-2-5p, hsa-miR-92a-3p, hsa-miR-92b-3p, hsa-miR-92b-5p, hsa-miR-93-3p, hsa-miR-93-5p, hsa-miR-935, hsa-miR-936, hsa-miR-937-5p, hsa-miR-939-3p, hsa-miR-939-5p, hsa-miR-940, hsa-miR-941, hsa-miR-942-5p, hsa-miR-943, hsa-miR-944, hsa-miR-95-5p, hsa-miR-9500, hsa-miR-96-3p,
hsa-miR-96-5p, hsa-miR-98-3p, hsa-miR-98-5p, hsa-miR-99a-5p, hsa-miR-99b-5p
